Organism: Homo sapiens
Source: Probes & Drugs

Targets (25):
- ADRA1A (adrenoceptor alpha 1A): biochemical pActivity 6.29
- ADRA1B (adrenoceptor alpha 1B): biochemical pActivity 6.29
- ADRA1D (adrenoceptor alpha 1D): biochemical pActivity 6.29
- ADRB1 (adrenoceptor beta 1): biochemical pActivity 5.7
- ADRB2 (adrenoceptor beta 2): biochemical pActivity 4.47
- DRD2 (dopamine receptor D2): biochemical pActivity 5.92; cellular pActivity 5.78
- DRD3 (dopamine receptor D3): cellular pActivity 5.65
- HTR1A (5-hydroxytryptamine receptor 1A): biochemical pActivity 7.17
- HTR1B (5-hydroxytryptamine receptor 1B): biochemical pActivity 7.76
- HTR1D (5-hydroxytryptamine receptor 1D): biochemical pActivity 7.54
- HTR1F (5-hydroxytryptamine receptor 1F): biochemical pActivity 7.54
- HTR2A (5-hydroxytryptamine receptor 2A): biochemical pActivity 5.46
- HTR2B (5-hydroxytryptamine receptor 2B): biochemical pActivity 5.46
- HTR2C (5-hydroxytryptamine receptor 2C): biochemical pActivity 5.46
- HTR3A (5-hydroxytryptamine receptor 3A): biochemical pActivity 6.49
- HTR3B (5-hydroxytryptamine receptor 3B): cellular pActivity 5.6
- HTR3C (5-hydroxytryptamine receptor 3C): cellular pActivity 5.6
- HTR3D (5-hydroxytryptamine receptor 3D): cellular pActivity 5.6
- HTR3E (5-hydroxytryptamine receptor 3E): cellular pActivity 5.6
- HTR6 (5-hydroxytryptamine receptor 6): biochemical pActivity 8.92
- HTR7 (5-hydroxytryptamine receptor 7): agonist; biochemical pActivity 6.76; cellular pActivity 6.61
- LMNA (lamin A/C): biochemical pActivity 5.2
- MAPT (microtubule associated protein tau): biochemical pActivity 5.3
- REP: biochemical pActivity 5.53
- SIGMAR1 (sigma receptor chaperone 1): biochemical pActivity 4.95

Compound: PD013680
